microRNA set: CGCGGGG
Species: Mus musculus
Database: miEAA, miRBase Seed family mature

microRNAs (1):
- mmu-miR-7036b-5p
